Transcription factor: MYT1L (myelin transcription factor 1 like)
Species: Homo sapiens
Database: ChEA3 tissue library, urinary
Content: genes co-expressed with the factor in samples of this tissue

Co-expressed genes (300):
HERC2P8, HERC2P5, C4orf36, RP11-153I24.5, OR7E94P, GSG1, GRAMD4P3, RP11-566K19.12, XKR9, ACBD7, RP11-153M7.3, ADAM3A, LDHBP1, MEFV, CFAP54, OR4A14P, CYSLTR1, MGAT4C, PCDH11Y, NPFFR1, PACRGL, EYS, RP11-624J6.2, GRAMD4P7, GYG2P1,
RP11-56P9.10, CBLL2, TOGARAM2, OR5D17P, ARHGAP22, PPP1R26P2, ZKSCAN3, AC152010.1, RP11-208P4.1, RP11-74M13.4, RP5-1000K24.2, RBMXL3, AGBL1, CEACAM22P, GABRG3, FAM9B, RP11-189G24.2, RP11-497J7.4, MORC4, LDHAL6CP, RP11-107P7.6, DNAH9, VWC2, CTC-539A10.7, ANKRD66,
GLIPR1L2, TBC1D8B, OPN1MW3, METTL15P3, NOS2P3, RP1-272E8.2, GNRHR2, ZNF665, OR8H1, PRLHR, ACTR3BP2, RP1-274L7.4, TOPORSLP, PRR19, MED9, DPY19L2P2, SLCO1A2, OR4F17, ADAM30, AC008132.13, RP11-307A17.2, RP11-10O17.1, FTO, SLC4A8, PABPC1P8,
SPC25, ASMT, DDX53, TYR, TRIM51EP, AE000660.4, GOLGA6A, SALL4P2, PCDHA4, CHRNB4, SCN10A, PARP15, HNRNPA1P40, HTN1, GPR26, OR4G3P, GOLGA6L22, GOLGA8G, CTB-134H23.3, CRYBB2P1, ANKRD30B, TCTN1, RP11-15G8.1, RP11-313I2.5, HCN1,
DCDC1, ITIH6, SLC26A8, TTC16, RBM22P6, SLC24A4, RP11-111M22.2, SV2C, L2HGDH, U82695.5, TPD52L3, ASB3, RP3-428A13.1, TMEM212, PGM5P2, COL28A1, TCF23, BLOC1S6, TECTB, OR7D2, TRIM64B, UBTFL2, REDIC1, IL23R, KCNE4,
LRRTM4, HTN3, OTOG, MAP1LC3C, TRIM51HP, PCDHA9, PRSS40A, ELL2P4, NWD1, DNAH8, LGI1, RP11-1081L13.3, RPL29P25, IHO1, KIR3DX1, CNGA2, TMEM182, SPINK9, POU5F1B, WTAPP1, PHKBP1, FAM186A, ELOCP33, KLRD1, OR5D2P,
FAM9C, SAGE4P, GDPD4, GABRA6, XAGE5, FOXR2, OLA1P3, HELB, RP1-34L19.1, USP26, SULT1B1, XKR4, SPATA31D1, KRT42P, MAGEB4, LRTOMT, SVOP, NOL8P1, ZNF843, GRM4, C8orf34, CSTL1, HTRA4, ST18, GRIN2B,
TMEM196, SSBP2, OR5AK3P, PSG11, SAG, ACTL11P, CDKL5, PSG7, MAS1, USP17L6P, ZNF490, KIAA2012, NLRP8, OR4C2P, TRPM1, SAGE2P, CLLU1, SPATA31D5P, WHAMMP2, PABIR3, MOBP, SLC1A2, RNF222, RP11-266L9.1, RP11-331G2.6,
ZNF556, SLIRP-OT1, DNM1P34, OPHN1, NXF4, ZFRP1, CCDC73, DNTTIP2, RP11-586D19.1, REXO1L1P, RP11-204E4.4, FAM74A4, RGS8, COL20A1, CFAP107, ATP10B, KCTD19, ZNF705G, OR51F2, RBM22P2, SLC27A5, ADAMTSL3, GALR1, OR4F8P, DCAF8L1,
CTCFL, WDPCP, RASGRP4, RILPL2, PDE6A, ZNF788P, OR51F3P, TRIM67, MGAT4D, FRMPD2, RP11-169L17.3, KCNA7, RP11-809N15.3, RIMS2, CYB5R5, TMEM239, RP11-402K9.1, ZNF347, LRRC74B, GPR82, TPRX1, GOLGA8R, CHST6, KIF2B, RP11-560L11.1,
CA5B, TOPAZ1, KIF6, NIBAN3, ANKRD30BP2, NLRP2B, TERB1, OTUD6A, ZNF157, C2orf81, GHC-1077H7.2, NLRP5, RP11-339B9.1, SLC9A3P3, OR6C71P, CTC-441N14.4, CCDC122, BCL2L15, RBP3, TMEM236, LINC02898, CELP, FOXD4L5, SLC9A4, RP11-58E21.1,
RP11-308D16.2, AP4S1, RP11-75A9.1, ADGRG4, RP11-111A24.2, LRRC57, CIMIP5, CCDC27, LAIR1, ABCC9, OR4G1P, RP11-744K17.8, MAGEB18, OR5M1, SLC25A45, ADCY2, ZNF470, SPMIP5, WHAMMP3, MROH2B, SAGE3P, FCRL4, OTOA, KCNB1, BBS5
